Organism: Mus musculus
Source: miEAA, miRTarBase mature

microRNAs (1):
mmu-miR-124-3p

microRNA set: Rhog
